Organism: Canis lupus familiaris
Source: Gene Ontology annotations
Aspect: molecular function
Evidence codes: IEA electronic annotation

Genes annotated directly (1):
- ABAT (4-aminobutyrate aminotransferase): enables, IEA

GO term: (S)-3-amino-2-methylpropionate:2-oxoglutarate transaminase activity
Catalysis of the reaction: (S)-3-amino-2-methylpropanoate + 2-oxoglutarate = 2-methyl-3-oxopropanoate + L-glutamate.
Identifier: GO:0047298
Synonyms: (S)-3-amino-2-methylpropionate aminotransferase activity; (S)-3-amino-2-methylpropionate transaminase activity
Parent terms: is a transaminase activity
